GO term: phosphatidylinositol phosphate biosynthetic process
Species: Saccharomyces cerevisiae S288C
Database: Gene Ontology annotations
Description: The chemical reactions and pathways resulting in the formation of phosphatidylinositol phosphate.
Identifier: GO:0046854
Synonyms: phosphatidylinositol phosphate biosynthesis; PIP biosynthesis; PtdInsP biosynthesis
Parent terms: is a glycerophospholipid biosynthetic process
Child terms with annotated genes: phosphatidylinositol-3-phosphate biosynthetic process (8)
Aspect: biological process
Evidence codes: IBA biological aspect of ancestor; IDA direct assay; IEA electronic annotation; IGI genetic interaction; IMP mutant phenotype; NAS non-traceable author statement; RCA reviewed computational analysis

Genes annotated directly (13):
- ARG82 (inositol polyphosphate multikinase): involved in, IDA PMID:16123124; IBA
- ATG14 (Atg14p): involved in, NAS PMID:24165940
- ATG38 (Atg38p): involved in, NAS PMID:24165940
- FAB1 (1-phosphatidylinositol-3-phosphate 5-kinase): involved in, IMP PMID:9763421; IDA PMID:9811604; IMP PMID:9811604; IBA; 1 more
- KCS1 (inositol polyphosphate kinase KCS1): involved in, IBA
- LSB6 (1-phosphatidylinositol 4-kinase LSB6): involved in, IDA PMID:12361950; IMP PMID:12361950; IDA PMID:12523934; IBA; 1 more
- MSS4 (1-phosphatidylinositol-4-phosphate 5-kinase): involved in, IDA PMID:9624177; IDA PMID:9624178; IBA; IEA; 1 more
- PIK1 (1-phosphatidylinositol 4-kinase): involved in, IMP PMID:10587649; IMP PMID:10930462; IDA PMID:8194527; IDA PMID:8248783; 3 more
- STT4 (1-phosphatidylinositol 4-kinase STT4): involved in, IGI with PIK1 PMID:10930462; IDA PMID:9346907; IEA; IBA; 1 more
- VPS15 (ubiquitin-binding serine/threonine protein kinase VPS15): involved in, NAS PMID:24165940; IDA PMID:26450213
- VPS30 (beclin 1): involved in, NAS PMID:24165940; IDA PMID:26450213
- VPS34 (phosphatidylinositol 3-kinase VPS34): involved in, NAS PMID:24165940; IDA PMID:26450213; IDA PMID:7989323; IDA PMID:8385367; 3 more
- VPS38 (Vps38p): involved in, IDA PMID:26450213

Genes annotated directly: involved in, RCA (7):
- INP51 (phosphoinositide 5-phosphatase INP51)
- INP54 (phosphoinositide 5-phosphatase INP54)
- INP53 (phosphatidylinositol-3-/phosphoinositide 5-phosphatase INP53)
- SAC1 (phosphatidylinositol-3-phosphatase SAC1)
- INP52 (phosphatidylinositol-3-/phosphoinositide 5-phosphatase INP52)
- FIG4 (phosphatidylinositol-3,5-bisphosphate 5-phosphatase)
- YMR1 (phosphatidylinositol-3-phosphatase YMR1)

Complexes and other annotated entities (2):
- Phosphatidylinositol 3-kinase complex, class III, type I: involved in, NAS PMID:24165940
- Phosphatidylinositol 3-kinase complex II: involved in, IDA PMID:26450213
